primitive heart tube
Danio rerio, FishEnrichr library Phenotype GeneRIF Predicted zscore

Set type: genes predicted for the term from their co-expression with genes already linked to it

Genes (108):
mustn1b, tie1, unc45b, ephb4a, boc, qkia, klf6a, smad1, il6st, foxc1a, dysf, creb3l2, cnn2, hspb7, tnnt2a, cdon, wls, flncb, ccdc80, smyd1b, vgll4b, kdm6ba, gata5, msna, mcamb,
esama, kcnh6a, itga5, cav1, itgb1a, igf2b, yap1, cmlc1, msrb3, macf1a, cdh2, popdc2, myo1cb, kank2, gata6, heg1, fbn3, trim63a, adgra2, zeb1b, nppa, wnt5b, trpv4, wwtr1, hspa12b,
styxl2, dusp6, zeb2a, mmp15b, cavin1b, spry4, ppp2r3a, hapln1a, nppb, epas1b, tgfb2, cdh5, dtnba, kdr, flt1, gas6, mylk3, tbx20, lrrc39, ephb4b, sele, gata4, actc2, rock2a, rbm24a,
bmp10, myo18ab, ahr2, rnf207b, nkx2-5, mvp, jam3b, angptl2b, ltbp3, tgfb3, notch1b, rhoua, gna12a, myh10, lama5, tmem88a, efnb2b, slit3, vclb, myo1ea, hspb11, plod1a, ednraa, fgf3, egfl7,
gpib, foxc1b, ybx1, kdrl, amotl2a, crip2, meis1b, mmp2
